Wolff-Parkinson-White syndrome
Homo sapiens, Enrichr library Jensen DISEASES

Set type: genes associated with a disease
Resource: http://diseases.jensenlab.org/

Genes (9):
- CACNA2D1 (calcium voltage-gated channel auxiliary subunit alpha2delta 1)
- PGAM2 (phosphoglycerate mutase 2)
- LAMP2 (lysosome associated membrane protein 2)
- GJC3 (gap junction protein gamma 3)
- PRKAG2 (protein kinase AMP-activated non-catalytic subunit gamma 2)
- PRKAG3 (protein kinase AMP-activated non-catalytic subunit gamma 3)
- MT-ND4 (mitochondrially encoded NADH dehydrogenase 4)
- RANGRF (RAN guanine nucleotide release factor)
- MT-CYB (mitochondrially encoded cytochrome b)
